GO term: tonic smooth muscle contraction
Species: Rattus norvegicus
Database: Gene Ontology annotations
Description: A process in which force is generated within tonic smooth muscle tissue, resulting in a change in muscle geometry. Force generation involves a chemo-mechanical energy conversion step that is carried out by the actin/myosin complex activity, which generates force through ATP hydrolysis. In the tonic smooth muscle, the muscle contraction occurs without an ordered sarcomeric structure. Tonic smooth muscle contraction occurs as a sustained continuous contraction.
Identifier: GO:0014820
Parent terms: is a smooth muscle contraction
Child terms with annotated genes: artery smooth muscle contraction (13)
Aspect: biological process
Evidence codes: IBA biological aspect of ancestor; ISO sequence orthology

Genes annotated directly (1):
- Mylk (myosin light chain kinase): involved in, IBA; ISO

Further genes annotated to more specific terms (13):
- Agt (angiotensinogen)
- Ednra (endothelin receptor type A)
- Grip2 (glutamate receptor interacting protein 2)
- Bbs2 (Bardet-Biedl syndrome 2)
- Mkks (MKKS centrosomal shuttling protein)
- Edn1 (endothelin 1)
- Scnn1b (sodium channel epithelial 1 subunit beta)
- Fam3a (FAM3 metabolism regulating signaling molecule A)
- Edn2 (endothelin 2)
- Smpd3 (sphingomyelin phosphodiesterase 3)
- Htr2a (5-hydroxytryptamine receptor 2A)
- Cacna1g (calcium voltage-gated channel subunit alpha1 G)
- Cd38 (CD38 molecule)
